Organism: Homo sapiens
Source: Harmonizome dataset Pathway Commons Protein-Protein Interactions
Set type: interacting protein
Association: protein-protein associations from low-throughput or high-throughput protein-protein interaction data
Measurement: association by data aggregation

Genes (1631):
A1CF, AAK1, AAMP, AARD, AARS1, ABCE1, ABCF1, ABT1, ACACA, ACADM, ACAT1, ACIN1, ACLY, ACO2, ACOT9, ACOX1, ACP1, ACSM3, ACTA2, ACTB, ACTBL2, ACTC1, ACTL6A, ACTN1, ACTN4,
ACTR2, ACTR3, ADAMTSL4, ADD1, ADD3, ADH6, AFDN, AFF4, AGBL1, AGL, AGO1, AGO2, AHCTF1, AHCY, AHNAK, AHSA1, AIFM1, AIMP1, AIMP2, AK2, AKAP1, AKAP8, AKAP8L, AKR7A2, ALB,
ALDH18A1, ALDH2, ALDH3A2, ALDH9A1, ALDOA, ALDOC, ALKBH7, ALYREF, AMPD1, ANAPC1, ANAPC2, ANAPC5, ANK2, ANKFY1, ANKHD1, ANKRD17, ANP32B, ANXA1, ANXA2, ANXA4, ANXA7, AP2A1, AP2M1, AP2S1, APEX1,
API5, APOBEC3B, APOBEC3C, APOE, APRT, ARCN1, ARF1, ARF5, ARG1, ARL2, ARPC3, ARRB1, ARSB, ASF1A, ASPH, ATAD3A, ATAD3B, ATG16L1, ATG3, ATG4B, ATG7, ATIC, ATP1A2, ATP5F1A, ATP5F1B,
ATP5F1C, ATP5F1D, ATP5ME, ATP5MG, ATP5PB, ATP5PD, ATP5PO, ATP6V1G2, ATP9A, ATXN2L, AUH, AURKB, AZGP1, AZU1, BAG2, BAG4, BANF1, BCAS2, BCKDHA, BCL2L2-PABPN1, BCLAF1, BLVRB, BMS1, BOLA2, BRD8,
BRI3BP, BRIX1, BUB3, BUD23, BUD31, BYSL, C18orf32, C19orf53, C1QBP, C8orf33, CAB39, CACYBP, CAD, CALML5, CALR, CAND1, CANX, CAPN1, CAPNS1, CAPRIN1, CAPZA1, CAPZB, CARM1, CAT, CAVIN1,
CAVIN3, CBL, CBR3, CBS, CBX3, CCAR1, CCDC124, CCDC137, CCDC86, CCDC88C, CCNC, CCT2, CCT3, CCT4, CCT5, CCT6A, CCT7, CCT8, CD2AP, CDC23, CDC42, CDC5L, CDCA8, CDK1, CDK19,
CDK2AP1, CDK4, CDK8, CDSN, CELF1, CFL1, CGGBP1, CHCHD1, CHCHD3, CHD3, CHD4, CHD9, CHLSN, CHMP2A, CHMP4B, CHTOP, CIRBP, CKAP4, CKAP5, CKB, CLIC1, CLPB, CLPX, CLTA, CLTC,
CLTCL1, CMSS1, CNBP, CNN3, CNOT1, CNP, COA6, COASY, COBLL1, COIL, COL17A1, COLGALT1, COPA, COPS5, CORO1C, COXFA4, CPSF1, CPSF2, CPSF6, CPSF7, CPT1A, CRCP, CRKL, CRYBG1, CSDE1,
CSE1L, CSNK1A1, CSNK2A1, CSNK2B, CSTA, CSTB, CSTF2, CSTF3, CTCF, CTNND1, CTPS1, CTSA, CTSD, CTSG, CTSH, CUL1, CUL3, CWF19L1, CYCS, CYP2C8, CYP4Z2P, DAP3, DARS1, DARS2, DAZAP1,
DBN1, DBR1, DCD, DDB1, DDOST, DDRGK1, DDX1, DDX17, DDX18, DDX20, DDX21, DDX23, DDX24, DDX27, DDX28, DDX31, DDX39A, DDX39B, DDX3X, DDX3Y, DDX42, DDX46, DDX47, DDX5, DDX50,
DDX52, DDX54, DDX55, DDX56, DDX6, DECR1, DEK, DGAT2L7P, DHCR24, DHRS2, DHX15, DHX16, DHX30, DHX36, DHX38, DHX57, DHX9, DIAPH1, DICER1, DIMT1, DIS3, DKC1, DLAT, DLD, DLST,
DLX4, DMAP1, DNAAF4, DNAH2, DNAJA1, DNAJB1, DNAJB11, DNAJB5, DNAJB6, DNAJC10, DNAJC13, DNAJC7, DNAJC9, DNALI1, DNM2, DNMT1, DOK1, DOK7, DPF2, DPY30, DR1, DRAP1, DRG1, DSC2, DSG1,
DSG4, DSP, DTYMK, DUS3L, DUT, DYNC1H1, DYNC1LI1, EBNA1BP2, ECH1, EDC4, EED, EEF1A1, EEF1A2, EEF1B2, EEF1D, EEF1E1, EEF1G, EEF2, EFTUD2, EHHADH, EIF2AK2, EIF2S1, EIF2S2, EIF2S3, EIF3A,
EIF3B, EIF3C, EIF3D, EIF3E, EIF3F, EIF3G, EIF3H, EIF3I, EIF3K, EIF3L, EIF3M, EIF4A1, EIF4A3, EIF4B, EIF4E, EIF4G1, EIF4G2, EIF4G3, EIF4H, EIF5A, EIF5A2, EIF5B, EIF6, ELAVL1, ELF1,
ELL2, EMD, EMG1, EML4, ENO1, ENO2, EP400, EPB41L1, EPB41L2, EPB41L5, EPC1, EPDR1, EPN1, EPPK1, EPRS1, EPS15, EPS15L1, ERH, ERI1, ERLIN1, ESD, ESF1, ESR1, ESYT1, ESYT2,
ETF1, EWSR1, EXOSC1, EXOSC10, EXOSC2, EXOSC3, EXOSC4, EXOSC5, EXOSC6, EXOSC8, EXOSC9, EZR, F7, FAM120A, FAM91A1, FAR1, FARP1, FARSB, FASN, FASTKD2, FAU, FBL, FEN1, FERMT3, FGFBP1,
FIP1L1, FKBP4, FLCN, FLG2, FLNA, FLNB, FLNC, FLOT1, FMR1, FN1, FNIP1, FOXK1, FSCN1, FTO, FTSJ3, FUBP1, FUBP3, FUS, FXR1, FXR2, FYTTD1, G3BP1, G3BP2, GABARAP, GABARAPL1,
GABARAPL2, GALK1, GANAB, GAPDH, GAR1, GARS1, GART, GCN1, GEMIN2, GEMIN4, GEMIN5, GFAP, GLA, GLRX3, GLUD1, GLYR1, GM2A, GMPPA, GMPS, GNAI3, GNB1, GNB1L, GNB2, GNB4, GNL2,
GNL3, GOLGA2, GOLGA7, GP1BB, GPATCH4, GPC4, GPC6, GPI, GPKOW, GRB2, GRPEL1, GRSF1, GRWD1, GSN, GSTK1, GSTP1, GTF2B, GTF2E2, GTF2I, GTF3C1, GTF3C2, GTF3C3, GTF3C4, GTF3C5, GTPBP1,
GTPBP10, GTPBP4, GUCY2F, GUF1, GVINP1, GYG1, GYS1, H1-0, H1-1, H1-10, H1-2, H1-3, H1-4, H1-5, H2AC4, H2AX, H2AZ2, H2BC1, H2BC12, H2BC13, H2BC21, H2BC7, H3-3A, H3-4, H3C2,
H4C6, HACD3, HADHA, HADHB, HARS2, HAT1, HAX1, HBA2, HBE1, HBG1, HBG2, HBZ, HCFC1, HDAC1, HDAC2, HDAC6, HDGF, HDLBP, HEATR1, HEXIM1, HEXIM2, HIP1, HIP1R, HK2, HKDC1,
HLA-B, HMGA1, HMGB1, HMGB2, HMGB3, HNF4A, HNRNPA0, HNRNPA1, HNRNPA1L2, HNRNPA2B1, HNRNPA3, HNRNPAB, HNRNPC, HNRNPCL1, HNRNPD, HNRNPDL, HNRNPF, HNRNPH1, HNRNPH2, HNRNPH3, HNRNPK, HNRNPL, HNRNPLL, HNRNPM, HNRNPR,
HNRNPU, HNRNPUL1, HNRNPUL2, HP1BP3, HPRT1, HPSE, HS2ST1, HSD17B10, HSD17B4, HSDL2, HSP90AA1, HSP90AA2P, HSP90AB1, HSP90B1, HSPA1B, HSPA1L, HSPA4, HSPA4L, HSPA5, HSPA6, HSPA7, HSPA8, HSPA9, HSPB1, HSPD1,
HSPE1, HSPH1, HTATSF1, HYOU1, IARS1, IFI16, IGF2BP1, IGF2BP2, IGF2BP3, IGF2R, IGHG1, IGHG2, IGHM, IGKV1-5, IK, IL7R, ILF2, ILF3, IMMT, IMP3, IMPDH2, ING1, ING3, INPPL1, INTS1,
INTS10, INTS13, INTS14, INTS15, IPO4, IPO5, IPO7, IQGAP1, IQGAP2, IRGQ, ISG20L2, IST1, ITGA4, ITGA5, ITSN2, JUP, KARS1, KAT5, KBTBD6, KCNH2, KCTD12, KEAP1, KHDRBS1, KHSRP, KIDINS220,
KIF2A, KIF2C, KPNA1, KPNA2, KPNA3, KPNA4, KPNA6, KPNB1, KRR1, KRT1, KRT10, KRT13, KRT14, KRT16, KRT17, KRT19, KRT2, KRT24, KRT3, KRT31, KRT33B, KRT35, KRT4, KRT5, KRT6A,
KRT6B, KRT6C, KRT71, KRT75, KRT76, KRT77, KRT78, KRT8, KRT80, KRT82, KRT85, KRT9, KYAT3, LACTB, LAD1, LAMA5, LANCL1, LARP1, LARP4, LARP7, LARS1, LAS1L, LDHA, LDHB, LETM2,
LGALS1, LGALS3BP, LGALS7B, LGMN, LIG3, LIN28B, LIN7A, LIN7C, LLGL1, LLPH, LMNA, LMNB1, LMNB2, LONP1, LRPPRC, LRRC15, LRRC47, LRRC59, LSG1, LSM1, LSM14A, LSM14B, LSM2, LSM3, LSM6,
LSM7, LUC7L, LUC7L2, LUC7L3, LUZP2, LYAR, LYPLA1, LYPLA2, LYZ, MACF1, MACROD1, MACROH2A1, MAGED1, MAGT1, MAP1B, MAP3K14, MAP4, MAPK1, MAPKAPK2, MAPRE1, MARCKS, MARCKSL1, MARK2, MARS1, MATR3,
MBNL1, MCCC2, MCF2L, MCM2, MCM3, MCM4, MCM5, MCM7, MDH2, MDN1, ME2, MEAF6, MED1, MED10, MED11, MED12, MED13, MED13L, MED14, MED15, MED16, MED17, MED18, MED19, MED20,
MED21, MED22, MED23, MED24, MED25, MED26, MED27, MED28, MED29, MED30, MED31, MED4, MED6, MED7, MED8, MED9, MEMO1, MGME1, MICU1, MICU2, MIDEAS, MIF, MKI67, MLF2, MNDA,
MOGS, MORF4L1, MORF4L2, MOV10, MPG, MPHOSPH10, MPP2, MRGBP, MRM1, MRPL11, MRPL12, MRPL15, MRPL16, MRPL18, MRPL19, MRPL24, MRPL40, MRPL41, MRPL43, MRPL47, MRPL48, MRPL9, MRPS11, MRPS12, MRPS14,
MRPS15, MRPS16, MRPS17, MRPS18B, MRPS18C, MRPS2, MRPS22, MRPS23, MRPS26, MRPS27, MRPS28, MRPS31, MRPS34, MRPS35, MRPS7, MRPS9, MRTO4, MSH2, MSH3, MSH6, MTDH, MTFMT, MTHFD1, MTPN, MTREX,
MYBBP1A, MYH14, MYH9, MYL6, MYL6B, MYO18A, MYO1B, MYO1C, MYO6, NAA15, NAA38, NACA, NAP1L1, NAP1L4, NAPA, NARS1, NARS2, NAT10, NBR1, NCAPD3, NCBP1, NCCRP1, NCOA7, NCSTN, NDUFA2,
NDUFS1, NDUFS3, NEDD4, NEK9, NELFA, NELFB, NELFCD, NELFE, NFATC2IP, NFKB1, NHP2, NIF3L1, NIP7, NIPSNAP1, NIPSNAP2, NKRF, NME1, NME2, NMT1, NOA1, NOB1, NOC2L, NOC3L, NOC4L, NOL8,
NOLC1, NOM1, NONO, NOP10, NOP14, NOP16, NOP2, NOP53, NOP56, NOP58, NOP9, NPLOC4, NPM1, NQO1, NRF1, NSMAF, NSUN2, NTPCR, NUCLEOLIN, NUDC, NUDT1, NUDT16L1, NUDT21, NUFIP1, NUMA1,
NUP153, NUP155, NUP188, NUP210, NUP214, NUP50, NUP88, NUP93, NUSAP1, NXF1, P4HA2, P4HB, PABPC1, PABPC3, PABPC4, PABPN1, PACS1, PAFAH1B3, PAICS, PAIP2, PAK1IP1, PARP1, PBXIP1, PCBD1, PCBP1,
PCBP2, PCCA, PCCB, PCM1, PCMT1, PDCD10, PDCD11, PDCD6, PDCD6IP, PDF, PDHA1, PDHB, PDIA3, PDIA6, PDXK, PEBP1, PECR, PEG10, PEG3, PELP1, PES1, PFDN2, PFKL, PFKP, PFN1,
PFN2, PGAM2, PGAM5, PGD, PGK1, PHB1, PHB2, PHF5A, PHGDH, PI4KA, PICALM, PIK3R2, PIN1, PINX1, PIP, PIP4K2A, PKM, PKP1, PKP3, PLCD3, PLEC, PLK1, PLOD1, PLOD3, PLRG1,
PLS3, PMVK, PNKP, PNN, PNO1, PNP, PNPLA6, POF1B, POFUT2, POLD1, POLD3, POLDIP3, POLG, POLR1A, POLR1C, POLR1G, POLR2A, POLR2B, POLR2C, POLR2D, POLR2E, POLR2F, POLR2G, POLR2H, POLR2I,
POLR2J, POLR2L, POLR3A, POLR3B, POLR3C, POLR3D, POLR3F, POLRMT, POP1, POP5, POU2F1, PPA1, PPIA, PPID, PPIG, PPIH, PPIL1, PPIL4, PPP1CA, PPP1CB, PPP1CC, PPP1R10, PPP2CA, PPP2CB, PPP2R1A,
PPP2R1B, PPP2R2B, PPP2R5A, PPP2R5E, PPP3CB, PPT1, PRDX1, PRDX2, PRDX3, PRDX4, PRDX6, PRH2, PRKAA1, PRKAG1, PRKCI, PRKCZ, PRKDC, PRKRA, PRMT1, PRMT5, PRP4K, PRPF19, PRPF3, PRPF31, PRPF38B,
PRPF39, PRPF4, PRPF6, PRPF8, PRPH, PRRC2A, PRRC2C, PSIP1, PSMA1, PSMA4, PSMA6, PSMA7, PSMB1, PSMB2, PSMB5, PSMB6, PSMC2, PSMC3, PSMC4, PSMC5, PSMC6, PSMD11, PSMD12, PSMD13, PSMD2,
PSMD3, PSMD9, PSME3, PSPC1, PTBP1, PTCD1, PTCD3, PTGES3, PTPN11, PTPN23, PTRH2, PUF60, PUM1, PUM3, PURA, PUS1, PUS7, PWP1, PWP2, PYCR1, PYCR3, PYGL, PYM1, QARS, QKI,
QPCT, RAB10, RAB11FIP5, RAB15, RAB1A, RAB33B, RAB35, RAB39A, RAB3GAP2, RAB7A, RAC1, RAC2, RACK1, RAD50, RAE1, RALY, RAN, RANBP1, RANBP2, RANBP6, RANGAP1, RAP1B, RAP2B, RARS1, RARS2,
RAVER1, RBBP4, RBBP6, RBBP7, RBM10, RBM12, RBM14, RBM15, RBM17, RBM19, RBM26, RBM27, RBM28, RBM3, RBM34, RBM39, RBM4, RBM42, RBM4B, RBMS1, RBMX, RBMXL2, RCBTB1, RCC1, RCC2,
RCN1, RCN2, RDX, RECQL, REPIN1, RFC1, RFC2, RFC3, RFC4, RFC5, RNASE3, RNF2, RNMT, RNPS1, RO60, RPA1, RPA2, RPA3, RPAP2, RPF2, RPL10, RPL10A, RPL10L, RPL11, RPL12,
RPL13, RPL13A, RPL14, RPL15, RPL17, RPL18, RPL18A, RPL19, RPL21, RPL22, RPL23, RPL23A, RPL24, RPL26, RPL26L1, RPL27, RPL27A, RPL28, RPL29, RPL3, RPL30, RPL31, RPL32, RPL34, RPL35,
RPL35A, RPL36, RPL36A, RPL36AL, RPL37A, RPL38, RPL4, RPL5, RPL6, RPL7, RPL7A, RPL7L1, RPL8, RPLP0, RPLP1, RPLP2, RPN1, RPN2, RPP30, RPP38, RPS10, RPS11, RPS12, RPS13, RPS14,
RPS15, RPS15A, RPS16, RPS17, RPS18, RPS19, RPS19BP1, RPS2, RPS20, RPS21, RPS23, RPS24, RPS25, RPS26, RPS27, RPS28, RPS29, RPS3, RPS3A, RPS4X, RPS4Y1, RPS4Y2, RPS5, RPS6, RPS7,
RPS8, RPS9, RPSA, RPTN, RPUSD3, RRP1, RRP12, RRP15, RRP1B, RRP9, RRS1, RTCA, RTCB, RTRAF, RUVBL1, RUVBL2, S100A10, S100A11, S100A16, S100A7, S100A8, S100A9, SAFB2, SAMHD1, SAR1B,
SARS1, SART1, SART3, SATB1, SCAF4, SCAP, SCRIB, SCYL2, SDAD1, SDCBP, SDHA, SDHB, SEC13, SEC16A, SEC23A, SEC23B, SEC24A, SEC24B, SEC24C, SEC31A, SEC61B, SEPTIN2, SEPTIN7, SEPTIN9, SERBP1,
SERPINB13, SERPINB2, SERPINB3, SERPINB4, SERPINH1, SET, SF1, SF3A1, SF3A2, SF3A3, SF3B1, SF3B2, SF3B3, SF3B4, SF3B5, SFN, SFPQ, SGO2, SGPL1, SHMT2, SHOC2, SIRT1, SIRT7, SLC1A3, SLC25A3,
SLC25A5, SLC25A6, SLC27A2, SLC2A1, SLC3A2, SLIRP, SLK, SLTM, SLX9, SMARCA4, SMARCA5, SMARCAL1, SMARCB1, SMARCC1, SMARCC2, SMC1A, SMC3, SMC4, SMCHD1, SMN2, SMU1, SND1, SNRNP200, SNRNP27, SNRNP70,
SNRPA, SNRPA1, SNRPB, SNRPB2, SNRPC, SNRPD1, SNRPD2, SNRPD3, SNRPE, SNRPF, SNRPG, SNRPN, SNU13, SNX3, SON, SOX15, SPATS2L, SPI1, SPTAN1, SPTBN1, SQSTM1, SREK1, SRI, SRM, SRP14,
SRP9, SRPK1, SRPK2, SRPK3, SRPRA, SRPRB, SRRM1, SRRM2, SRRT, SRSF1, SRSF10, SRSF11, SRSF2, SRSF3, SRSF4, SRSF5, SRSF6, SRSF7, SRSF9, SSB, SSBP1, SSR1, SSR4, SSRP1, STAT5B,
STAU1, STBD1, STIP1, STMN1, STOM, STON2, STRAP, STRBP, SUB1, SUMO1, SUMO2, SUMO3, SUPT16H, SUPT5H, SUPV3L1, SUZ12, SYK, SYNCRIP, SYNE1, TAF15, TAGLN2, TARDBP, TARS1, TARS2, TBC1D15,
TBC1D2B, TBL2, TCEANC2, TCERG1, TCOF1, TCP1, TECR, TEFM, TENM3, TEX10, TF, TFAM, TFB2M, TFG, TFPI, TFRC, TGM1, TGM3, TGS1, THBS1, THEM6, THOC6, THRAP3, TIA1, TIAL1,
TIMM13, TIMM50, TJP1, TJP2, TMC1, TMED10, TMEM109, TMEM160, TMEM214, TMPO, TNPO1, TNRC6B, TOMM34, TOP1, TOP2A, TOP2B, TOX4, TP53, TPI1, TPR, TRA2A, TRA2B, TRAP1, TRIM21, TRIM25,
TRIM28, TRIM29, TRIM45, TRIP12, TRMT112, TRMT2A, TRMT6, TRMT61A, TRRAP, TRUB2, TSLIG2, TSLIG3A, TSLIG3B, TSN, TSR1, TSR2, TTBK2, TTC9C, TTLL12, TTN, TUBA1B, TUBA1C, TUBA4A, TUBB, TUBB1,
TUBB2A, TUBB4B, TUBB6, TUFM, TUT4, TXN, TYMS, U2AF1, U2AF2, U2SURP, UBA5, UBA52, UBAP2L, UBB, UBC, UBE2M, UBE2NL, UBL5, UBR4, UBR5, UBTF, UCK2, UFL1, UHRF1, UNC45A,
UNC80, UPF1, URB1, USP10, USP39, USP7, UTP14A, UTP18, UTP23, UTP3, VAMP8, VAPA, VARS1, VARS2, VASP, VCAM1, VCL, VCP, VDAC1, VDAC2, VIM, VPS13D, VPS35, VPS72, VSIG8,
VTA1, VTN, WBP2, WDFY3, WDR11, WDR18, WDR36, WDR43, WDR45B, WDR5, WDR62, WDR77, WRAP53, XPO1, XPO5, XPOT, XRCC1, XRCC5, XRCC6, XRN2, YAE1, YARS1, YARS2, YBX1, YBX3,
YEATS4, YES1, YTHDC2, YTHDF2, YTHDF3, YWHAB, YWHAE, YWHAQ, YWHAZ, YY1, ZBTB9, ZC3H11A, ZC3H15, ZC3H4, ZC3HAV1, ZC3HAV1L, ZCCHC10, ZCCHC3, ZFP91, ZFR, ZMYM1, ZNF281, ZNF326, ZNF510, ZNF512B,
ZNF638, ZNF787, ZNHIT3, ZNHIT6, ZRANB2, ZYX

Set: RSL1D1
ribosomal L1 domain containing 1.  (NCBI Entrez Gene Database, 26156)
Link: http://www.ncbi.nlm.nih.gov/gene/26156
